positive regulation of heterochromatin assembly
Homo sapiens, miEAA, miRPathDB GO Biological process mature

microRNAs (1):
hsa-miR-218-5p
